Gene list: PMC10538627__F1
Species: Homo sapiens
Database: Harmonizome dataset PFOCR Pathway Figure Associations 2024
Description: Research progress on the role of the Wnt signaling pathway in pituitary adenoma (Pathway Figure Optical Character Recognition, )
Study: PMC10538627
Link: https://pfocr.wikipathways.org/figures/PMC10538627__F1.html
Set type: pathway
Association: protein-pathway associations extracted from figures in published literature
Measurement: association by literature curation

Genes (12):
CYC1, MYC, LRP6, AXIN1, APC, RHOA, LRP5, AXIN2, ATF2, CTNNB1, RAC1, CDC42
